Organism: Homo sapiens
Source: miEAA, miRPathDB GO Biological process mature

microRNAs (7):
- hsa-miR-144-3p
- hsa-miR-101-3p
- hsa-miR-92b-3p
- hsa-miR-26a-5p
- hsa-miR-29b-3p
- hsa-miR-203a-3p
- hsa-miR-141-3p

microRNA set: positive regulation of oxidative stress-induced intrinsic apoptotic signaling pathway
